Organism: Mus musculus
Source: MSigDB 2026.2.Mm, Mammalian Phenotype Ontology

Members (14):
- Adnp (activity-dependent neuroprotective protein)
- Il33 (interleukin 33)
- Immt (inner membrane protein, mitochondrial)
- Stub1 (STIP1 homology and U-Box containing protein 1)
- Lrrk2 (leucine-rich repeat kinase 2)
- Arcn1 (archain 1)
- Klc1 (kinesin light chain 1)
- Hspa4 (heat shock protein family A (Hsp70) member 4)
- Grn (granulin)
- Cav1 (caveolin 1, caveolae protein)
- Psen1 (presenilin 1)
- Khdrbs2 (KH domain containing, RNA binding, signal transduction associated 2)
- Prkn (parkin RBR E3 ubiquitin protein ligase)
- Sorl1 (sortilin-related receptor, LDLR class A repeats-containing)

Gene set: MP_TAU_PROTEIN_DEPOSITS
formation of self-assembled aggregates of paired helical filaments and straight filaments due to hyperphosphorylation of the tau protein; often seen in neuronal tissues of individuals with neurodegenerative disorders
Exact source: MP:0004250
